progeria
Mus musculus, Alliance of Genome Resources disease annotations

A progeroid syndrome characterized by extreme short stature, low body weight, early loss of hair, lipodystrophy, scleroderma, decreased joint mobility, osteolysis, and facial features that resemble aged persons that has material basis in mutation in the LMNA gene on chromosome 1q22.

Identifier: DOID:3911
Synonyms: HGPS; Hutchinson-Gilford disease; Hutchinson-Gilford progeria syndrome; Hutchinson-Gilford Progeria Syndromes; Hutchinson-Gilford syndrome
Parent terms: is a autosomal dominant disease; is a progeroid syndrome; is a inherited metabolic disorder; is a Premature Aging; is a Laminopathies
Child terms with annotated genes: Fontaine progeroid syndrome (1); Wiedemann-Rautenstrauch syndrome (1); Ruijs-Aalfs syndrome (1); Progeria Syndrome, Childhood-Onset (2)
Evidence codes: IEA electronic annotation; TAS traceable author statement

Associated genes (12):
- Pif1 (PIF1 5'-to-3' DNA helicase): implicated via orthology, IEA based on PIF1 (Sce)
- Vcpip1 (valosin containing protein (p97)/p47 complex interacting protein 1): implicated, TAS (Vcpip1<em1Zlou>) PMID:32649882
- Lmna (lamin A): implicated, TAS (Lmna<tm1.1Otin>) PMID:22030750; TAS (Lmna<tm1.1Otin>) PMID:23690466; TAS (Lmna<tm1.1Otin>) PMID:21875900; 8 more | implicated via orthology, IEA based on LMNA (Hsa), LamC (Dme), lmn-1 (Cel)
- Lmnb1 (lamin B1): implicated via orthology, IEA based on LamC (Dme), lmn-1 (Cel)
- Pold1 (polymerase (DNA directed), delta 1, catalytic subunit): implicated via orthology, IEA based on POLD1 (Hsa)
- Sirt6 (sirtuin 6): implicated, TAS (Sirt6<tm1Fwa>) PMID:16439206
- Gh (growth hormone): implicated via orthology, IEA based on GH1 (Hsa)
- Zmpste24 (zinc metallopeptidase, STE24): implicated, TAS (Zmpste24<tm1Sgy>) PMID:15608054; TAS (Zmpste24<tm1Sgy>) PMID:16484451; TAS (Zmpste24<tm1Otin>) PMID:20805469 | implicated via orthology, IEA based on STE24 (Sce)
- Mtx2 (metaxin 2): implicated via orthology, IEA based on MTX2 (Hsa)
- Pdgfrb (platelet derived growth factor receptor, beta polypeptide): implicated via orthology, IEA based on PDGFRB (Hsa)
- Lmnb2 (lamin B2): implicated via orthology, IEA based on LamC (Dme), lmn-1 (Cel)
- Polg (polymerase (DNA directed), gamma): implicated via orthology, IEA based on MIP1 (Sce)

Shown not to apply (1):
- Lmna : not implicated, TAS (Lmna<tm8Lgf>) PMID:21088111; TAS (Lmna<tm5Lgf>) PMID:20421363

Further genes annotated to more specific terms (5):
Polr3a Banf2 Slc25a24 Sprtn Banf1
